# positive regulation of macrophage activation

Organism: Mus musculus
Source: Gene Ontology annotations
Aspect: biological process
Evidence codes: IBA biological aspect of ancestor; IDA direct assay; IEA electronic annotation; IGI genetic interaction; IMP mutant phenotype; ISO sequence orthology

Any process that stimulates, induces or increases the rate of macrophage activation.

Genes annotated directly (24):
- Cd1d1 (CD1d1 antigen): acts upstream of or within, IDA PMID:21460847
- Cd200 (CD200 molecule): involved in, ISO
- Cebpa (CCAAT/enhancer binding protein alpha): involved in, IMP (occurs in bone marrow macrophage) PMID:21131957
- Hamp (hepcidin antimicrobial peptide): acts upstream of or within, IMP (positively regulates macrophage activation) PMID:22383698
- Havcr2 (hepatitis A virus cellular receptor 2): involved in, IMP (occurs in lung; occurs in spleen; occurs in macrophage; happens during positive regulation of interleukin-1 production; has input Casp1) PMID:20937702
- Hspd1 (heat shock protein 1 (chaperonin)): involved in, IEA; ISO
- Il10 (interleukin 10): involved in, ISO; IEA
- Il13 (interleukin 13): involved in, IMP PMID:19841166
- Il1rl1 (interleukin 1 receptor-like 1): involved in, IMP PMID:19841166
- Il33 (interleukin 33): acts upstream of or within, IDA (occurs in bone marrow macrophage) PMID:26936882 | involved in, IDA PMID:19841166; IBA; IEA; ISO
- Il4ra (interleukin 4 receptor, alpha): involved in, IMP PMID:19841166
- Irgm1 (immunity-related GTPase family M member 1): involved in, IMP PMID:27439214; IMP PMID:27443879
- Jund (jun D proto-oncogene, AP-1 transcription factor subunit): involved in, ISO; IEA
- Kars1 (lysyl-tRNA synthetase 1): involved in, IBA; IEA; ISO
- Lbp (lipopolysaccharide binding protein): involved in, IBA; ISO; IEA
- Lgals9 (lectin, galactose binding, soluble 9): involved in, IMP (occurs in lung; occurs in spleen; occurs in macrophage; happens during positive regulation of interleukin-1 production; has input Casp1) PMID:20937702
- Pla2g4a (phospholipase A2, group IVA (cytosolic, calcium-dependent)): involved in, IMP PMID:9403692; IMP PMID:9403693
- Raet1b (retinoic acid early transcript beta): acts upstream of or within, IDA PMID:12645935
- Thbs1 (thrombospondin 1): involved in, ISO
- Tlr4 (toll-like receptor 4): involved in, IGI with UniProtKB:Q9Y2C9 (part of positive regulation of inflammatory response) PMID:20037584
- Tlr6 (toll-like receptor 6): involved in, IGI with UniProtKB:O00206 (part of positive regulation of inflammatory response) PMID:20037584
- Tnip2 (TNFAIP3 interacting protein 2): involved in, IMP PMID:16633345
- Ulbp1 (UL16 binding protein 1): acts upstream of or within, IDA PMID:12645935
- Wnt5a (WNT family member 5A): involved in, IEA; ISO

Further genes annotated to more specific terms (8):
- Ctsc (cathepsin C)
- Kcnn4 (potassium intermediate/small conductance calcium-activated channel, subfamily N, member 4)
- Lrrk2 (leucine-rich repeat kinase 2)
- Mmp8 (matrix metallopeptidase 8)
- Stap1 (signal transducing adaptor family member 1)
- Tafa3 (TAFA chemokine like family member 3)
- Trem2 (triggering receptor expressed on myeloid cells 2)
- Ttbk1 (tau tubulin kinase 1)

Identifier: GO:0043032
Synonyms: positive regulation of macrophage polarization; up regulation of macrophage activation; up-regulation of macrophage activation; upregulation of macrophage activation
Parent terms: is a positive regulation of leukocyte activation; is a regulation of macrophage activation
Regulates: positively regulates macrophage activation
Child terms with annotated genes: positive regulation of microglial cell activation (8)
